BMP binding
Homo sapiens, Gene Ontology annotations

Binding to a member of the bone morphogenetic protein (BMP) family.

Identifier: GO:0036122
Synonyms: bone morphogenetic protein binding
Parent terms: is a cytokine binding
Aspect: molecular function
Evidence codes: IBA biological aspect of ancestor; IDA direct assay; IEA electronic annotation; IPI physical interaction; ISS sequence or structural similarity

Genes annotated directly (16):
- ENG (endoglin): contributes to, IPI with BMP7 PMID:9872992
- NBL1 (NBL1, DAN family BMP antagonist): enables, ISS; IBA; IEA
- UCMA (upper zone of growth plate and cartilage matrix associated): enables, IDA PMID:29563538; IDA (part of negative regulation of SMAD protein signal transduction; occurs in cytoplasm) PMID:29563538
- BMPR1B (bone morphogenetic protein receptor type 1B): enables, IPI with BMP2 PMID:18184661; IEA
- CER1 (cerberus 1, DAN family BMP antagonist): enables, IDA PMID:9660951; IEA
- TCAP (titin-cap): enables, IPI with BMP10 PMID:17921333
- BMPR1A (bone morphogenetic protein receptor type 1A): enables, IPI with BMP2 PMID:18184661; IEA
- BMPR2 (bone morphogenetic protein receptor type 2): enables, IPI with BMPR1B PMID:21976273; IPI with BMPR1A PMID:21976273; IEA
- CHRD (chordin): enables, IBA; IEA
- GREM1 (gremlin 1, DAN family BMP antagonist): enables, IDA PMID:27036124; IBA; ISS PMID:9660951
- SOSTDC1 (sclerostin domain containing 1): enables, IDA PMID:15020244; IBA
- SCUBE3 (signal peptide, CUB domain and EGF like domain containing 3): enables, IPI with BMP2 PMID:33308444; IPI with BMP4 PMID:33308444; IPI with BMP7 PMID:33308444
- GDF5 (growth differentiation factor 5): enables, IPI with BMPR1B PMID:21976273; IPI with BMPR1A PMID:21976273; IPI with BMPR2 PMID:21976273
- COMP (cartilage oligomeric matrix protein): enables, IEA
- HJV (hemojuvelin BMP co-receptor): enables, IPI with BMP2 PMID:18335997; IEA
- TGFBR3 (transforming growth factor beta receptor 3): enables, IPI with BMP2 PMID:18184661; IPI with BMP7 PMID:18184661

Genes annotated directly: enables, IBA (4):
- CHRDL1 (chordin like 1)
- GREM2 (gremlin 2, DAN family BMP antagonist)
- SOST (sclerostin)
- CHRDL2 (chordin like 2)
